stress resistance: increased
Candida albicans SC5314, Candida Genome Database phenotype annotations

The level of resistance to stress conditions.

Genes whose perturbation gives this phenotype (2):
- ACO1 (aconitate hydratase): null, homozygous diploid, classical genetics, extreme hypoxia, grows better in the absence than presence of oxygen PMID:41387683
- TRR1 (thioredoxin-disulfide reductase): null, homozygous diploid, classical genetics, extreme hypoxia, grows better in the absence than presence of oxygen PMID:41387683
